Organism: Mus musculus
Source: miEAA, GO Annotations indirect mature

microRNAs (11):
- mmu-miR-1191a
- mmu-miR-24-3p
- mmu-miR-291a-5p
- mmu-miR-291b-5p
- mmu-miR-3087-3p
- mmu-miR-3110-5p
- mmu-miR-3470b
- mmu-miR-34b-5p
- mmu-miR-511-3p
- mmu-miR-5125
- mmu-miR-804

microRNA set: positive regulation of regulated secretory pathway (GO:1903307)
